Organism: Homo sapiens
Source: Enrichr library Cancer Cell Line Encyclopedia
Set type: genes highly expressed in a cancer cell line relative to other lines
Resource: https://portals.broadinstitute.org/ccle/home

Genes (234):
MIR99AHG, OIT3, TNNC1, SCN2B, IL1R1, PNOC, CLIC5, MDH1B, SLC48A1, LIX1, U2AF1L4, SHKBP1, MRPS12, KCNJ12, SOX17, ZNF607, SP8, CILP, VSTM1, CFAP45, SPON1, MST1, SEMA5B, PDPN, TGM4,
BPIFA2, WNT10A, PTGDS, EMX2OS, ENTREP2, SDHAF1, CRNN, CYP21A2, ABHD1, LOC728978, CRB2, TSPAN2, PRAMEF12, CCNA1, EID2, MED29, PLEKHG2, ZNF565, RASL12, EMX1, ALKBH6, RGS7, SBSPON, ZSCAN4, ZNF599,
CHST1, TLL1, AKT2, WTIP, LGALS2, GALNT17, LOC100507372, TMOD1, DAPL1, PDE6A, FXYD7, EMX2, RASGRP4, CFAP410, KLK10, FGF18, FOXS1, SSR4P1, CATSPERG, SYCE1, LOC283404, EPB41L4A-DT, KRT75, CSH2, BHLHE41,
CDH22, ZNF780B, PDCD2L, WFDC11, ACTN4, PDCD5, COMMD1, PAK4, AIF1L, ZNF829, CDH6, IL17RD, GJA5, KHDC1L, KLHDC8A, SERTAD3, TBX20, ZNF793, PAF1, PIPOX, LEMD2, USF2, FBL, FOLR3, SSPN,
WT1-AS, TBCB, DTX2P1-UPK3BP1-PMS2P11, RASSF9, KLF14, MRPS6, MAGEC2, KCNK15, ZNF546, ERBB4, GLIS3-AS1, SLC22A2, PSENEN, FLG, LOC729173, GAL3ST3, UPK1B, DNAI7, SLC27A6, MYL7, ATG101, GJA8, TPK1, EIF3K, CSH1,
POLR2I, ENDOU, MRAS, WSCD2, ANO2, SOSTDC1, ADPRS, NFKBID, SUPT5H, GIP, TIMM50, LOC728485, PDCL2, PSMC4, WDR62, LINC00113, WDR25, ST6GAL2, CXCL10, THAP8, ABCA4, C5orf46, CLC, EPCIP, GH1,
C19orf47, MBLAC1, KLK5, PEF1, RNF214, SARS2, PSMD8, LOC729970, VWA1, BMX, POTEKP, ASPNAT, TNNT2, ADGRB2, TMEM147, TMEM151A, ITIH3, CPNE4, LGALS14, RASSF8, TGM1, SMPX, SST, EIF2B2, CAPNS1,
COX7A1, SPX, MS4A12, POP4, TMEM178A, ETFRF1, CEP89, LIN37, ADAM21, UPK3B, LOC339400, YIF1B, TUBA4B, COX6B1, CLDN16, CPA1, GABRA2, TRIM50, CSHL1, EPPIN, SPOCK2, TXNRD2, FTCDNL1, CCDC146, SYNPR,
C1orf53, ACTA1, TSLIG3C, SIRT2, FMOD, LOC100506929, KRT6C, MICOS10, COL26A1, ALDH1A2, KLK11, MAP1LC3C, RAI2, LRRN4, CALHM5, PRDM12, ADAMTS8, ANKS1B, WFDC13, CYP4B1, RAPGEF3, LOC643733, C1QTNF7, CSRNP3, NKPD1,
NFKBIB, MAGEA11, SMAD6, OLFML1, SLC14A2, SLIT3, PRAMEF11, LOC100506684, RBM42

Gene list: KLE ENDOMETRIUM
